Organism: Homo sapiens
Source: CellMarker 2.0
Tissue: Intestine
Condition: normal

Marker genes (3):
- PDCD1 (programmed cell death 1): reported as PD-1; experiment (PMID 35192548)
- CXCL13 (C-X-C motif chemokine ligand 13): experiment (PMID 35192548)
- HAVCR2 (hepatitis A virus cellular receptor 2): reported as TIM3; experiment (PMID 35192548)

Cell type: Exhausted T(Tex) cell, Intestine
Cell Ontology: CL:0011025
Papers: Multiplexed single-cell analysis reveals prognostic and nonprognostic T cell types in human colorectal cancer. JCI insight 2022 (PMID 35192548)
